# Neto1

Organism: Mus musculus
Source: miEAA, miRTarBase mature

microRNAs (2):
- mmu-miR-30e-5p
- mmu-miR-340-5p
